# GO0006703 estrogen biosynthetic process

Organism: Homo sapiens
Source: miEAA, miRWalk GO mature

microRNAs (11):
- hsa-let-7f-5p
- hsa-miR-106a-5p
- hsa-miR-16-5p
- hsa-miR-155-5p
- hsa-miR-124-3p
- hsa-miR-335-5p
- hsa-miR-1-3p
- hsa-miR-19b-3p
- hsa-miR-26b-5p
- hsa-miR-191-5p
- hsa-miR-874-3p
